Organism: Caenorhabditis elegans
Source: Alliance of Genome Resources disease annotations
Evidence codes: IEA electronic annotation

Associated genes (1):
- ogdh-1 (2-oxoglutarate dehydrogenase, mitochondrial;oxoglutarate dehydrogenase (succinyl-transferring)): implicated via orthology, IEA based on Ogdh1 (Dme)

Disease: Yoon-Bellen neurodevelopmental syndrome
A syndrome characterized by onset in the first decade of highly variable neurodevelopmental phenotypes including global developmental delay, intellectual disability, seizures, hearing and visual problems, and ataxia that has material basis in homozygous or compound heterozygous mutation in the OGDHL gene on chromosome 10q11.23.
Identifier: DOID:0070468
Synonyms: YOBELN
Parent terms: is a autosomal recessive disease; is a intellectual disability; is a syndrome; is a Developmental Disease
